Organism: Homo sapiens
Source: Harmonizome dataset WikiPathways Pathways 2014
Set type: pathway

Genes (17):
- UGT1A1 (UDP glucuronosyltransferase family 1 member A1)
- NQO1 (NAD(P)H quinone dehydrogenase 1)
- UGT1A3 (UDP glucuronosyltransferase family 1 member A3)
- ARSD (arylsulfatase D)
- STS (steroid sulfatase)
- CYP1A2 (cytochrome P450 family 1 subfamily A member 2)
- CYP3A4 (cytochrome P450 family 3 subfamily A member 4)
- SULT1E1 (sulfotransferase family 1E member 1)
- CYP1A1 (cytochrome P450 family 1 subfamily A member 1)
- ARSL (arylsulfatase L)
- COMT (catechol-O-methyltransferase)
- UGT2B7 (UDP glucuronosyltransferase family 2 member B7)
- CYP1B1 (cytochrome P450 family 1 subfamily B member 1)
- GSTM1 (glutathione S-transferase mu 1)
- SULT1A1 (sulfotransferase family 1A member 1)
- UGT1A9 (UDP glucuronosyltransferase family 1 member A9)
- UGT1A6 (UDP glucuronosyltransferase family 1 member A6)

Gene set: Estrogen metabolism(Homo sapiens)
Link: http://www.wikipathways.org/instance/WP697_r80025
